Organism: Drosophila melanogaster
Source: FlyEnrichr library GO Molecular Function 2018
Set type: genes annotated to a Gene Ontology molecular function

Genes (20):
- CG30008 (uncharacterized protein)
- CG9459 (uncharacterized protein)
- CG31141 (uncharacterized protein)
- CG9458 (uncharacterized protein)
- sit (stuck in traffic)
- CG8534 (uncharacterized protein)
- bond (james bond)
- Baldspot (baldspot)
- Elovl7 (ELOVL fatty acid elongase 7)
- Elo68beta (Elongase 68beta)
- CG16904 (uncharacterized protein)
- CG31523 (uncharacterized protein)
- CG33110 (uncharacterized protein)
- CG5326 (uncharacterized protein)
- CG31522 (uncharacterized protein)
- CG6660 (uncharacterized protein)
- eloF (elongase F)
- CG18609 (uncharacterized protein)
- CG17821 (uncharacterized protein)
- Elo68alpha (Elongase 68alpha)

Gene list: fatty acid elongase activity (GO:0009922)
